Organism: Homo sapiens
Source: Enrichr library DisGeNET
Set type: genes associated with a disease
Resource: https://www.disgenet.org

Genes (103):
SYP, APLP1, BAAT, MEN1, SIM2, SLC6A2, TTR, DES, SLCO5A1, JUNB, NTSR1, AKT1, BCL2L11, MSH2, CIB1, SSTR1, PIK3CG, CASP8, CARTPT, GLI1, HOXC6, IGF1, GHRL, RNASE3, CHL1,
APC, TGFA, EGFR, GOT1, PDGFA, PTEN, FGF3, GAST, GIP, NKX2-1, TAC1, CPE, MIR122, MTA1, TP53, PIK3CB, GPRC5A, SLCO6A1, CFTR, STC1, FOS, PIK3CA, MYC, NOTCH1, POMC,
MAP2K7, MAPK3, EGF, HLA-A, NGF, PIK3CD, JUN, APP, CD44, INTS2, KRT19, CHGA, MAP2K1, CDKN1B, NOC2L, ASCL1, BCOR, LUM, PITX1, SSTR2, ATOH1, PLAU, GCG, WLS, TNC,
RAF1, ERBB4, EPHB1, SLCO4A1, SMS, PDCD4, SMAD4, SST, JUND, ERBB2, PRL, FOSB, CALCA, ERBB3, BCL2, IPMK, APLP2, ABCC1, PAX5, AQP4, GHRH, ELK3, MARCKSL1, NTS, PTHLH,
OTP, ETS1, RET

Set: Carcinoid tumor no ICD-O subtype
